Organism: Homo sapiens
Source: Harmonizome dataset COSMIC Cell Line Gene CNV Profiles
Set type: cell line
Association: gene-cell line associations by copy number variation of gene across cell lines
Measurement: copy number variation by microarray

Low copy number (27):
- TCF7L2 (transcription factor 7 like 2)
- PPP1R2C (PPP1R2 family member C)
- ZNF667-AS1 (ZNF667 antisense RNA 1)
- ZNF582 (zinc finger protein 582)
- ZNF583 (zinc finger protein 583)
- ZNF667 (zinc finger protein 667)
- ZNF582-DT (ZNF582 divergent transcript)
- C1orf185 (chromosome 1 open reading frame 185)
- PARD3 (par-3 family cell polarity regulator)
- BEND2 (BEN domain containing 2)
- NYX (nyctalopin)
- DDX3X (DEAD-box helicase 3 X-linked)
- SCML2 (Scm polycomb group protein like 2)
- USP9X (ubiquitin specific peptidase 9 X-linked)
- GPR34 (G protein-coupled receptor 34)
- CDKL5 (cyclin dependent kinase like 5)
- GPR82 (G protein-coupled receptor 82)
- FUNDC1 (FUN14 domain containing 1)
- MAOA (monoamine oxidase A)
- EFHC2 (EF-hand domain containing 2)
- MAOB (monoamine oxidase B)
- FAF1 (Fas associated factor 1)
- CASK (calcium/calmodulin dependent serine protein kinase)
- DIPK2B (divergent protein kinase domain 2B)
- DUSP21 (dual specificity phosphatase 21)
- CDKN2C (cyclin dependent kinase inhibitor 2C)
- KDM6A (lysine demethylase 6A)

Set: T98G
A immortal human brain-derived cell line cell that has the characteristics: Human cell line derived from glioblastoma multiforme (Caucasian). Hyperpentaploid chromosome count. TKG0471(Deposited from Tohoku Univ.). (Cell Line Ontology, CLO_0050636)
